JUN kinase activity
Gallus gallus, Gene Ontology annotations

Catalysis of the reaction: JUN + ATP = JUN phosphate + ADP. This reaction is the phosphorylation and activation of members of the JUN family, a gene family that encodes nuclear transcription factors.

Identifier: GO:0004705
Synonyms: JNK
Parent terms: is a MAP kinase activity
Aspect: molecular function
Evidence codes: IBA biological aspect of ancestor

Genes annotated directly (3):
- MAPK9 (mitogen-activated protein kinase 9): enables, IBA
- MAPK10 (mitogen-activated protein kinase 10): enables, IBA
- MAPK8 (mitogen-activated protein kinase 8): enables, IBA
